PMC5668942-supp Gr.216721.116 Supplemental Data S2.xlsx-Skeletal Muscle IR-IR-ACADVL INSR
Homo sapiens, Enrichr library Rummagene kinases

Study: PMC5668942
Set type: gene sets mined from supplementary tables of open-access papers
Resource: https://rummagene.com/

Genes (1983):
AAMP, ABCA2, ABCA5, ABCB6, ABCC1, ABCC5, ABHD14A, ABHD14B, ABHD3, ABI3BP, ABLIM1, ABLIM2, ABLIM3, ABR, ABTB2, ACAA1, ACACA, ACAD11, ACAD8, ACAD9, ACADM, ACAP3, ACBD6, ACHE, ACIN1,
ACOT8, ACSF2, ACSF3, ACSL1, ACSL3, ACSS2, ACTN2, ACYP1, ADAMTS1, ADAMTS9, ADAMTSL4, ADAR, ADCK1, ADD1, ADGRG1, ADNP, ADSL, AEBP1, AFAP1L1, AGAP2, AGAP3, AGL, AGPAT3, AGTR1, AHDC1,
AHSA1, AKAP1, AKAP12, AKAP13, AKAP8, AKAP8L, AKAP9, AKT1, AKT1S1, ALAD, ALAS1, ALDH4A1, ALDH9A1, ALDOA, ALG2, ALG3, ALKBH7, AMFR, AMOTL1, ANAPC2, ANAPC5, ANAPC7, ANGPTL2, ANK1, ANKHD1,
ANKHD1-EIF4EBP3, ANKRD10, ANKRD13A, ANKRD2, ANKRD37, ANKRD39, ANKRD46, ANKRD9, ANO6, ANP32E, ANTKMT, ANXA5, ANXA6, AP2A1, AP2S1, AP3D1, APBB1, APBB2, APMAP, APPBP2, APRT, AQR, ARAP1, ARAP3, ARF5,
ARFGAP1, ARFGAP2, ARFGEF1, ARFRP1, ARGLU1, ARHGAP10, ARHGAP12, ARHGAP17, ARHGAP35, ARHGAP6, ARHGEF1, ARHGEF10L, ARHGEF11, ARHGEF17, ARHGEF18, ARID1A, ARID2, ARID4B, ARID5A, ARID5B, ARIH1, ARL1, ARL6IP6, ARMC6, ARMC8,
ARMCX4, ARNT, ARPC4, ARPP21, ART3, ARVCF, ASAH1, ASB1, ASB12, ASB14, ASCC2, ASCC3, ASH1L, ASPH, ASXL2, ATF1, ATF3, ATF7IP, ATG4B, ATG5, ATG9A, ATIC, ATN1, ATOH8, ATOSA,
ATOSB, ATP13A1, ATP13A3, ATP2A1, ATP2B1, ATP2B4, ATP2C1, ATP5F1E, ATP5F1EP2, ATP5MC1, ATP6V0A1, ATP6V0B, ATP6V1C1, ATP6V1H, ATP8A1, ATPAF2, ATRAID, ATRN, ATXN1, ATXN10, ATXN7L2, AUP1, AURKAIP1, AVIL, AXIN1,
AXIN2, B3GNT5, B4GALNT1, B4GALT2, B4GALT7, BABAM2, BACE1, BACE2, BAG6, BAIAP2, BAP1, BAZ2A, BBC3, BBS2, BCAP29, BCAR3, BCCIP, BCKDHA, BCKDK, BCL7B, BCL9L, BCS1L, BEST3, BHLHE41, BICRA,
BID, BIN1, BIRC2, BIRC6, BLCAP, BLTP1, BLTP2, BMAL1, BMERB1, BNIP2, BOLA1, BRAP, BRD1, BRD10, BRD4, BRD8, BRPF3, BSCL2, BSDC1, BUB3, C1R, C1S, C8G, CABIN1, CACNA1H,
CACNA1S, CACNB1, CALCOCO1, CALD1, CALM1, CALM3, CALML4, CALU, CAMK2D, CAMK2G, CAMSAP1, CAMTA2, CAP2, CAPN1, CAPN2, CAPN3, CAPN7, CAPNS1, CAPZB, CARM1, CARNS1, CARS2, CASC3, CASZ1, CAV1,
CAVIN3, CBFB, CBLB, CBLL1, CBLL2, CC2D1A, CCDC107, CCDC126, CCDC141, CCDC149, CCDC47, CCDC50, CCM2, CCNK, CCNY, CD163, CD164, CD2BP2, CD47, CD59, CD81, CD99L2, CDC123, CDC34, CDC37L1,
CDC42BPA, CDC42EP3, CDC42EP4, CDC42SE1, CDIPT, CDK16, CDK17, CDK5RAP2, CDKN1C, CDKN2C, CDS2, CEBPG, CELF1, CELF2, CELSR2, CEMIP2, CENPV, CEP350, CEP57, CEP85, CEP89, CERS2, CFAP61, CFD, CFI,
CHCHD7, CHD1L, CHD3, CHD4, CHD7, CHD8, CHD9, CHI3L1, CHKA, CHMP2A, CHMP2B, CHN2, CHRDL2, CHRNA1, CHRNG, CHTOP, CIRBP, CISD3, CIZ1, CKB, CLASP1, CLASP2, CLDND1, CLINT1, CLIP4,
CLK1, CLK4, CLPTM1, CLSTN1, CLTC, CLUH, CMYA5, CNIH1, CNNM3, CNOT12, CNOT9, COASY, COBL, COG4, COL14A1, COL16A1, COL18A1, COL1A2, COL3A1, COL6A1, COL6A2, COL6A3, COMMD3, COMTD1, COPG1,
COPS7A, COPZ1, COPZ2, COQ10A, COQ9, COX7A1, CPA1, CPB1, CPEB3, CPEB4, CPNE2, CPNE3, CPSF1, CPSF4, CPSF6, CPT1B, CRAMP1, CREB5, CREBBP, CREBZF, CRELD1, CRIP2, CRLF1, CRLS1, CRTAP,
CRTC1, CSF3, CSPP1, CST3, CSTF3, CTCF, CTDSP1, CTIF, CTNNB1, CTSF, CTTN, CUEDC1, CUL3, CUL4A, CUX1, CWC27, CXCL12, CYB5B, CYFIP2, CYLD, CYP2J2, CYREN, CYSTM1, CYTH1, CZIB,
D2HGDH, DAPK3, DARS1, DAXX, DAZAP1, DBN1, DBP, DCAF1, DCAF5, DCLK1, DCN, DCPH1, DCTN1, DCTPP1, DCUN1D4, DCXR, DDAH1, DDIT3, DDR1, DDRGK1, DDX17, DDX24, DDX39A, DDX41, DDX42,
DDX46, DDX47, DDX49, DDX5, DECR1, DEDD, DEDD2, DEK, DELE1, DENND1A, DENND4B, DENND4C, DERA, DERL1, DES, DGAT1, DGCR2, DGCR8, DGKD, DHDDS, DHPS, DHRS11, DHRS7B, DHX15, DHX16,
DHX32, DHX38, DIAPH1, DIAPH2, DIMT1, DIO2, DIPK1B, DKK3, DLAT, DLG1, DLG5, DMAC2, DMD, DMPK, DMTF1, DNAAF5, DNAJA2, DNAJB11, DNAJB2, DNAJB4, DNAJC11, DNAJC4, DNASE1L1, DNM2, DNMBP,
DNMT3A, DOK7, DOP1A, DPF3, DPH2, DPP7, DRAP1, DROSHA, DTNA, DTX3, DUSP3, DUT, DVL3, DXO, DYNC1H1, DYNC1LI2, DYNC2I1, DYRK1A, DYRK1B, DYRK2, DYRK4, DYSF, E2F4, ECH1, ECHDC2,
ECHDC3, ECI2, ECM1, ECPAS, ECRG4, EDEM3, EEF1A2, EEPD1, EFCAB7, EFR3A, EFTUD2, EGFL7, EGFR, EGLN2, EGLN3, EHBP1L1, EHD1, EIF2A, EIF2AK1, EIF2B4, EIF2B5, EIF2S1, EIF4E2, EIF4E3, EIF4G1,
EIF4G2, EIF4G3, ELAC2, ELOA, EMC6, EMD, EMG1, EMILIN1, EML3, ENG, ENO2, ENPP2, ENPP5, ENTREP1, ENY2, EPAS1, EPB41L2, EPB41L5, EPC1, EPC2, EPG5, EPHB1, EPHB4, EPRS1, EPS15,
EPS15L1, EPS8, ERBB2, ERCC2, ERCC5, ERF, ERI3, ERN1, ESRRG, ETS1, EVA1B, EVI5L, EVL, EXOC4, EXOC6, EXOC7, EXOSC9, EYA4, F8, FAAP100, FADS3, FAM110B, FAM114A2, FAM120B, FAM13A,
FAM174A, FAM174C, FAM20C, FAM219B, FAM222B, FAN1, FARP2, FASTKD2, FASTKD4, FBL, FBLN2, FBN1, FBRS, FBXL15, FBXL17, FBXL3, FBXO11, FBXO3, FBXO32, FBXO34, FBXO42, FBXO7, FBXW5, FCMR, FCSK,
FDXR, FECH, FEM1B, FERMT2, FES, FEZ2, FGF13, FGFR1, FHIP1B, FHIP2B, FHOD1, FHOD3, FILIP1L, FIP1L1, FLII, FLNA, FLNB, FLRT2, FMC1, FMC1-LUC7L2, FMNL2, FN3K, FNDC5, FOSL2, FOXK2,
FOXO4, FOXRED1, FPGS, FRMD3, FSTL1, FTSJ3, FUBP3, FXYD1, FYCO1, FYN, G6PC3, GAA, GABPB1, GAK, GALNT1, GALT, GANC, GAREM1, GAS6, GATA2, GBA2, GBE1, GBP1, GBP2, GBP3,
GCFC2, GCN1, GDE1, GDI1, GET1, GFER, GFM2, GIGYF2, GLS, GLT8D1, GMPR, GNL1, GOLGB1, GOLIM4, GOLT1B, GOPC, GORASP1, GORASP2, GOSR2, GPAA1, GPATCH4, GPATCH8, GPD1, GPD1L, GPR108,
GPRC5B, GPT, GPT2, GRB14, GREB1L, GRINA, GRTP1, GSE1, GSK3B, GSN, GSTT1, GSTZ1, GTF2A2, GTF3A, GTF3C1, GTF3C5, GUK1, GULP1, GYPC, GYS1, HACL1, HAPLN3, HARS2, HCCS, HCFC1,
HCFC1R1, HCLS1, HDAC4, HDAC7, HDDC2, HDHD5, HDLBP, HEBP2, HECTD3, HECTD4, HELQ, HERC1, HERC3, HES6, HEXA, HEXB, HEXIM2, HHATL, HIBADH, HIPK1, HIPK3, HIRA, HIRIP3, HJV, HMCES,
HMCN2, HMG20A, HMG20B, HNRNPH3, HNRNPLL, HNRNPM, HOOK2, HOXA9, HOXB2, HOXC10, HOXC9, HOXD8, HPN, HPS4, HSBP1, HSDL2, HSPA14, HSPA4, HSPBAP1, HSPG2, HSPH1, HTRA1, HTRA3, HUWE1, HYAL2,
HYCC1, HYI, IARS1, IBTK, IDE, IDH3B, IDH3G, IFNGR1, IFRD2, IGDCC4, IGF1, IGFBP2, IGFBP3, IGFBP6, IGFBP7, IKBKB, IL17RC, IL24, IL34, ILF3, ILRUN, IMP3, INF2, ING1, ING2,
INO80E, INPP4B, INPP5K, INTS1, INTS11, INTS13, INTS15, INTS3, IP6K2, IP6K3, IPO13, IQCJ-SCHIP1, IQGAP1, IQSEC2, IRF2BP2, IRF7, ITCH, ITGA1, ITGA5, ITGA7, ITGAE, ITGB5, ITGB6, ITIH3, ITIH4,
ITM2A, ITM2B, ITPRID2, IVNS1ABP, JADE2, JAG2, JKAMP, JOSD2, JPH1, JPT1, JSRP1, JTB, JUND, KALRN, KAT5, KAT6B, KAT8, KATNA1, KAZALD1, KCNC4, KCNMA1, KCNQ5, KCNT1, KCTD2, KCTD3,
KDM1A, KDM2A, KDM3B, KDM5C, KDM6A, KDM7A, KEAP1, KHDRBS1, KHDRBS3, KHSRP, KIAA0040, KIAA0408, KIAA1217, KICS2, KIF13A, KIF21A, KIF22, KIF9, KIFAP3, KLC2, KLF13, KLF2, KLF3, KLF5, KLHDC2,
KLHDC8B, KLHL18, KLHL36, KMT5B, KPNA1, KRIT1, KRR1, KTN1, KY, L3MBTL2, LACTB2, LAMB1, LAMTOR1, LARP6, LAS1L, LCN10, LDHD, LEMD2, LENG8, LGALS3BP, LGALSL, LGI4, LGR5, LIFR, LIMCH1,
LIPE, LIPT2, LMCD1, LMF2, LMNA, LMNB2, LMO2, LMO4, LONP1, LONRF1, LONRF3, LOXL1, LPCAT4, LRCH4, LRIG1, LRP1, LRP3, LRP4, LRPPRC, LRRC14, LRRC32, LRRFIP2, LRRK2, LRSAM1, LSM1,
LSM6, LSMEM1, LTBP4, LUC7L, LUC7L3, LUM, LYSMD2, LZIC, LZTR1, MACO1, MADD, MAF, MAF1, MAFK, MAGED1, MAGED2, MALT1, MAMSTR, MAN1B1, MAN2B1, MAP1LC3A, MAP1S, MAP2K3, MAP2K5, MAP2K6,
MAP3K10, MAP3K11, MAP3K2, MAP3K3, MAP3K4, MAP4, MAP7D1, MAPK12, MAPK3, MAPK7, MAPKAP1, MAPRE2, MAPRE3, MAPT, MARCHF5, MARCHF6, MARCHF7, MARF1, MARK2, MARK4, MAX, MAZ, MBD1, MBD5, MBNL1,
MBNL2, MBP, MBTPS1, MCAT, MCF2L, MCM3AP, MCMBP, MDC1, MDH2, MDK, MDN1, ME1, ME3, MECP2, MED1, MED13, MED14, MEF2C, MEF2D, MEGF8, MEPCE, MESP1, METRN, METTL22, METTL25B,
METTL26, METTL9, MEX3C, MFGE8, MFSD12, MGAT1, MGAT4B, MGP, MGST1, MIA3, MIB2, MICAL2, MICOS10-NBL1, MICU1, MID1IP1, MIDEAS, MIDN, MIEF1, MIEN1, MIF4GD, MIOS, MITD1, MKKS, MKLN1, MKNK2,
MLF1, MLH3, MLIP, MLLT10, MMAA, MMGT1, MMP2, MNDA, MOB3C, MOGS, MON1A, MPDZ, MPG, MPZL2, MRC2, MRPL22, MRPL33, MRPL34, MRPS12, MRPS14, MRPS25, MRPS30, MRPS34, MSH6, MSI2,
MSL1, MTA2, MTA3, MTCH1, MTCH2, MTERF2, MTERF4, MTFR1, MTM1, MTMR10, MTMR14, MTMR3, MTOR, MTR, MTRR, MTSS2, MTURN, MUS81, MUSTN1, MXD4, MXI1, MXRA8, MYBBP1A, MYBPC1, MYH11,
MYH14, MYL1, MYL3, MYL6, MYLIP, MYLK2, MYO18B, MYO19, MYO1B, MYO9B, MYOF, MYOM1, MYOM2, MYOM3, MYOT, MZF1, N4BP1, NAA11, NAA20, NAA25, NAA30, NAF1, NARS1, NBAS, NBL1,
NCAM1, NCBP2, NCBP2L, NCK2, NCLN, NDFIP2, NDRG1, NDRG2, NDUFAF3, NDUFAF5, NDUFAF6, NDUFC1, NDUFS6, NEDD1, NEDD4L, NEDD9, NEK9, NELFCD, NELFE, NENF, NEO1, NEURL1, NFATC1, NFE2L2, NFIC,
NFIX, NFKB1, NGLY1, NID1, NID2, NIN, NIPA2, NIPBL, NIT2, NKIRAS1, NME3, NMT1, NOAZFP, NOL3, NOL6, NOSTRIN, NOTCH4, NPDC1, NPR2, NPTN, NR2C1, NR2F2, NR3C1, NR4A2, NR4A3,
NRAP, NRDC, NSD1, NSD2, NSD3, NSDHL, NSFL1C, NT5C, NT5DC1, NTMT1, NTN4, NTPCR, NUDCD3, NUDT16L1, NUP133, NUP188, NUP205, NUP214, NUP42, NUP85, NUP98, NXF1, OAF, OARD1, OBSL1,
OGA, OGT, OLFM1, OPLAH, ORMDL1, OS9, OSBPL1A, OSBPL5, OSBPL6, OTUD5, OXNAD1, OXSM, P2RY2, P4HA2, P4HB, P4HTM, PABIR2, PALLD, PALMD, PANK1, PAQR4, PARD3, PARM1, PATZ1, PAXBP1,
PCBP4, PCCB, PCED1A, PCGF5, PCID2, PCM1, PCNT, PCNX1, PCOLCE, PCTP, PCYT2, PDE2A, PDE4A, PDE5A, PDE7A, PDE8A, PDGFA, PDK2, PDLIM2, PDS5B, PDZRN3, PEA15, PELI3, PELO, PEPD,
PER1, PERM1, PEX1, PEX5, PFKFB2, PFKFB3, PFKP, PFN2, PGAP6, PHC2, PHF1, PHF14, PHF2, PHF20L1, PHF7, PHKB, PHLDA3, PHLDB2, PHPT1, PHTF2, PHYKPL, PICALM, PICK1, PIDD1, PIGC,
PIGO, PIGT, PIK3R1, PIK3R4, PINK1, PIP4P1, PIP4P2, PITPNA, PITPNB, PITPNM1, PITX1, PITX2, PJA2, PKIA, PKN1, PLA2G2A, PLA2G4F, PLA2G6, PLAA, PLAAT3, PLCD4, PLCL1, PLEC, PLEKHA1, PLEKHO1,
PLK2, PLPP1, PLRG1, PLSCR1, PLXDC2, PLXNA3, PLXNB2, PMEPA1, PMP22, PNISR, PNMT, PNPLA2, PNPLA7, PODXL, POFUT2, POGK, POLG, POLL, POLR1D, POLR1H, POLR2B, POLR3E, POLR3H, POMT2, POPDC2,
POR, POSTN, PPFIA4, PPIG, PPIL2, PPM1A, PPM1G, PPM1J, PPM1L, PPME1, PPP1CB, PPP1R12A, PPP1R14A, PPP1R16A, PPP1R18, PPP1R35, PPP1R3F, PPP1R7, PPP1R9B, PPP2R1B, PPP2R3A, PPP2R3C, PPP2R5D, PPP3CA, PPP3CC,
PPP4C, PPP6C, PPP6R1, PPP6R2, PPP6R3, PPRC1, PPT2, PRCC, PRDM2, PREB, PREPL, PREX1, PRKACA, PRKAG2, PRKAR1A, PRKDC, PRMT2, PRMT3, PRPF31, PRPF38B, PRPF8, PRR14, PRRC2A, PRRC2B, PRRX1,
PRUNE2, PSAP, PSMA3, PSMA4, PSMB10, PSMB4, PSMC4, PSMC5, PSMD1, PSMD11, PSMD6, PSME4, PSMF1, PTAR1, PTBP1, PTGES2, PTOV1, PTP4A3, PTPA, PTPN18, PTPN21, PTPN3, PTPRU, PTRHD1, PTTG1IP,
PUF60, PUM1, PUM2, PVR, PXMP2, PXN, PYGM, PYHIN1, PYM1, QDPR, QKI, QRICH1, QSOX1, QTRT1, R3HDM1, RAB11FIP3, RAB11FIP5, RAB2A, RAB30, RAB34, RAB5IF, RABGAP1, RABGGTB, RAI2, RALB,
RANBP9, RAPSN, RARA, RASGRP2, RASIP1, RASSF4, RASSF5, RB1CC1, RBBP6, RBCK1, RBFOX1, RBFOX2, RBL2, RBM14, RBM14-RBM4, RBM17, RBM22, RBM24, RBM25, RBM33, RBM38, RBM42, RBPMS, RBPMS2, RCAN2,
RCE1, RCOR3, RDH14, RELA, RELB, RER1, RESF1, RETREG1, REV3L, REXO2, RFC4, RFNG, RGL2, RGMA, RGS10, RGS3, RHBDD2, RHOBTB1, RIC1, RIC8B, RILP, RILPL1, RIOX2, RIPOR2, RIPOR3,
RMDN2, RMP64, RNASEH2C, RNF10, RNF103, RNF111, RNF123, RNF146, RNF150, RNF166, RNF167, RNF214, RNF34, RNF40, RNF41, RNMT, RNPEP, ROBO4, RORA, RPGR, RPLP2, RPRD2, RPS6KA5, RPTOR, RRAD,
RRAGD, RRP12, RSF1, RTEL1, RTN4, RUFY1, RUFY2, RUFY3, RUNX1, RUSF1, RXRA, RXRB, RXRG, RXYLT1, RYR3, S100A13, S100A16, S100A8, SAC3D1, SACS, SAMD1, SAMD4A, SAP18, SAP30BP, SAP30L,
SARAF, SAT1, SATB1, SBF1, SBNO2, SCAF4, SCAF8, SCAMP2, SCAP, SCHIP1, SCMH1, SCN1B, SCPEP1, SCRIB, SCRN2, SDC2, SDF2, SDF4, SDHAF2, SDHB, SEC16A, SEC23IP, SEC31B, SEC61A1, SELENBP1,
SELENOO, SEMA4D, SEMA6C, SENP3, SENP6, SEPHS2, SEPTIN5, SEPTIN9, SERP1, SERPINB6, SERPING1, SESN1, SESTD1, SETD2, SETD6, SETX, SF3A1, SF3A2, SF3B2, SFSWAP, SGCA, SGCD, SGSM3, SH3BGR, SH3BGRL3,
SH3GLB1, SH3GLB2, SHOC2, SIDT2, SIK3, SIKE1, SIL1, SIPA1L2, SIRT7, SIX1, SIX5, SKIC2, SLAIN2, SLC15A4, SLC19A2, SLC20A2, SLC22A23, SLC22A5, SLC25A11, SLC25A12, SLC25A18, SLC25A25, SLC25A28, SLC25A36, SLC25A46,
SLC27A3, SLC29A1, SLC29A2, SLC2A8, SLC35A2, SLC37A4, SLC38A10, SLC38A2, SLC39A3, SLC39A6, SLC39A7, SLC3A2, SLC41A1, SLC44A1, SLC47A1, SLC47A2, SLC4A2, SLC52A1, SLC52A2, SLC5A6, SLC61A1, SLC66A2, SLC6A6, SLC7A2, SLC7A6,
SLC7A8, SLC8A3, SLC9A8, SLCO2B1, SLCO4A1, SLITRK4, SLTM, SMAD1, SMAD3, SMAD4, SMAP1, SMAP2, SMARCA1, SMARCA2, SMARCA4, SMARCB1, SMARCC1, SMARCC2, SMARCD3, SMG6, SMG7, SMNDC1, SMOC1, SMPDL3A, SMTN,
SMTNL2, SNAP47, SNAPC2, SNCG, SNED1, SNPH, SNRNP40, SNU13, SNX13, SNX33, SNX4, SNX8, SOCS4, SORBS1, SORBS3, SOS1, SPACDR, SPARC, SPARCL1, SPATA2, SPATA24, SPEN, SPG11, SPG7, SPIDR,
SPNS2, SPRY1, SPTB, SPTBN1, SQOR, SRCAP, SREK1, SRF, SRPK1, SRRT, SRSF1, SRSF7, SSNA1, SSPN, ST3GAL5, ST6GALNAC4, ST6GALNAC6, ST7, STAB1, STARD9, STAT6, STIMATE, STK11, STK11IP, STK40,
STOML1, STRIP1, STRN, STUB1, STX3, SULF2, SUPT20H, SUPT6H, SURF2, SYNE1, SYNE2, SYNGR1, SYNM, SYNPO2, TACC1, TACC2, TAF10, TAF6L, TAMALIN, TARBP1, TARS3, TASOR2, TBC1D10B, TBC1D14, TBC1D23,
TBC1D4, TBC1D8, TBCD, TBKBP1, TBX15, TBX2, TBX3, TCEA2, TCF12, TCF3, TEAD1, TEAD3, TEAD4, TENT2, TEPSIN, TEX10, TEX2, TEX264, TFCP2, TFG, TFIP11, TFRC, TGFBI, TGFBR1, TGM2,
THAP4, THAP7, THBS4, THOC1, THOP1, THRA, THRB, THYN1, TIA1, TIAL1, TIAM2, TIMM13, TIMM44, TIMMDC1, TLE4, TLE5, TLN1, TLN2, TM2D3, TM9SF3, TM9SF4, TMBIM1, TMBIM6, TMCC1, TMCC2,
TMED5, TMEM100, TMEM109, TMEM123, TMEM126B, TMEM141, TMEM150A, TMEM164, TMEM165, TMEM175, TMEM184B, TMEM201, TMEM222, TMEM237, TMEM259, TMEM38B, TMEM52, TMEM62, TMEM64, TMEM8B, TMEM9B, TMOD1, TMTC1, TMUB1, TNC,
TNFRSF12A, TNFSF12, TNFSF12-TNFSF13, TNIK, TNIP1, TNK2, TNNT3, TNPO2, TNRC6A, TNRC6B, TNS1, TOB1, TOLLIP, TOM1, TOPORS, TP53BP1, TP53I11, TP53INP2, TPCN1, TPR, TPRA1, TRA2A, TRA2B, TRABD, TRAK1,
TRAM1, TRAP1, TRAPPC1, TRAPPC11, TRAPPC12, TRAPPC14, TRAPPC2L, TRAPPC5, TRAPPC8, TRDN, TRIB2, TRIM23, TRIM27, TRIM28, TRIM41, TRIM47, TRIM54, TRIM55, TRIM7, TRIP12, TRIP6, TRMT44, TRO, TRPC4AP, TSC2,
TSC22D1, TSC22D2, TSC22D3, TSEN34, TSFM, TSPAN7, TSPYL2, TSR3, TSTD1, TTC13, TTC17, TTC23, TTC32, TTC7B, TTI1, TTLL11, TTN, TUBE1, TUBGCP6, TUT7, TXNDC5, TXNIP, TXNL4A, TYW3, U2SURP,
UACA, UAP1, UBAC1, UBALD1, UBALD2, UBAP2L, UBE2D1, UBE2E1, UBE2E2, UBE2G1, UBE2I, UBE2J2, UBE2Q2, UBE4B, UBFD1, UBN1, UBP1, UBQLN1, UBR3, UBR7, UBTF, UBXN1, UBXN11, UBXN6, UCHL5,
UCK2, UCKL1, UCP2, UCP3, UFSP2, UGP2, UHMK1, ULK1, ULK2, UNC45A, UNC45B, UNC50, UPF1, UPP1, UPRT, UQCC5, URI1, UROS, USF2, USP15, USP16, USP19, USP2, USP24, USP25,
USP31, USP36, USP38, USP39, USP40, USP47, USP53, VAC14, VAPB, VCF1, VCL, VCP, VEGFB, VGLL2, VGLL4, VLDLR, VPS13A, VPS13B, VPS13C, VPS26B, VPS51, VPS72, VPS8, VSIG4, VTA1,
WAPL, WASF3, WASHC5, WBP4, WDFY3, WDR1, WDR11, WDR20, WDR25, WDR33, WDR44, WDR47, WDR48, WDR6, WDR81, WDTC1, WNK2, WNT11, WRNIP1, WSCD1, XBP1, XIRP1, XIRP2, XPO1, XPO4,
XRCC1, YARS1, YIPF1, YIPF2, YJEFN3, YJU2B, YPEL5, YTHDC1, YTHDF3, YWHAH, ZBTB1, ZBTB16, ZBTB38, ZBTB47, ZBTB7A, ZC3H13, ZC3H14, ZC3H4, ZC3H7A, ZCCHC14, ZCCHC2, ZDHHC3, ZDHHC5, ZEB1, ZFAND3,
ZFAT, ZFHX3, ZFPM2, ZFTRAF1, ZHX3, ZMAT2, ZMYM2, ZMYND11, ZNF174, ZNF213, ZNF276, ZNF358, ZNF362, ZNF385B, ZNF414, ZNF438, ZNF462, ZNF507, ZNF511, ZNF516, ZNF579, ZNF580, ZNF644, ZNF664, ZNF76,
ZNF768, ZNF775, ZNF800, ZNRD2, ZNRF1, ZXDC, ZZEF1, ZZZ3
